# Highly expressed in Red blood cell

Organism: Rattus norvegicus
Source: miEAA, Cellular miRNAome Highly expressed mature

microRNAs (6):
rno-let-7f-5p, rno-miR-451-5p, rno-miR-92a-3p, rno-miR-486, rno-miR-22-3p, rno-miR-16-5p
